glutathione dehydrogenase (ascorbate) activity
Aspergillus nidulans FGSC A4, Gene Ontology annotations

Catalysis of the reaction: dehydroascorbate + 2 glutathione = L-ascorbate + glutathione disulfide.

Identifier: GO:0045174
Synonyms: dehydroascorbate reductase activity
Parent terms: is a glutathione disulfide oxidoreductase activity; is a antioxidant activity; is a oxidoreductase activity, acting on a sulfur group of donors, quinone or similar compound as acceptor
Aspect: molecular function
Evidence codes: IEA electronic annotation

Genes annotated directly (1):
- ANIA_10273 (glutathione S-transferase family protein): enables, IEA
